Biotin-dependent carboxylases
Homo sapiens, HGNC gene groups

Biotin-dependent carboxylases have two distinct enzymatic activities and catalyze their reactions in two steps. First, a biotin carboxylase (BC) component catalyzes the MgATP-dependent carboxylation of the N1′ atom of the biotin cofactor, using bicarbonate as the CO2 donor. Biotin is covalently linked through an amide bond to a lysine side chain in the biotin carboxyl carrier protein (BCCP) component. In the second step of the reaction, a carboxyltransferase (CT) component catalyzes the CO2 transfer from carboxybiotin to the acceptor of the carboxyl group. Depending on the organism and the enzyme, the components can be separate subunits or part of a multi-domain protein. References: PMID:22869039.

Identifier: HGNC group 3445
Child terms with annotated genes: Methylcrotonyl-CoA carboxylase subunits (MCCC) (2); Propionyl-CoA carboxylase subunits (PCC) (2); Acetyl-CoA carboxylase family (ACAC) (2); Pyruvate carboxylase family (PC) (1)

Methylcrotonyl-CoA carboxylase subunits (MCCC) (2):
- MCCC1 (methylcrotonyl-CoA carboxylase subunit 1)
- MCCC2 (methylcrotonyl-CoA carboxylase subunit 2)

Propionyl-CoA carboxylase subunits (PCC) (2):
PCCA PCCB

Acetyl-CoA carboxylase family (ACAC) (2):
ACACA, ACACB

Pyruvate carboxylase family (PC) (1):
PC
